glial cell fate specification (GO:0021780)
Rattus norvegicus, miEAA, GO Annotations indirect mature

microRNAs (1):
rno-miR-101a-3p
